Organism: Homo sapiens
Source: Enrichr library DisGeNET
Set type: genes associated with a disease
Resource: https://www.disgenet.org

Genes (25):
ABCB1, ALK, BCL6, CD320, CD38, CDKN2A, HLA-C, IGH, IRF4, MME, MTOR, MUM1, MYC, NCAM1, NOTCH1, PAX5, PTPRC, RTEL1, SDC1, SLC3A2, TBC1D9, TNFSF14, TRBV20OR9-2, VDR, ZC3H12D

Gene list: Plasmablastic lymphoma
